Hematopoietic K-562 BTO:0000664 K562 R2
Homo sapiens, Enrichr library ProteomicsDB 2020

Set type: proteins with high abundance in a cell line or tissue by mass spectrometry
Resource: https://www.proteomicsdb.org/

Genes (384):
ABCB6, ABCF2, ACAT2, ACSM3, ACTL6A, ADAT1, ADD2, AGAP1, AGPAT4, AGTRAP, AHDC1, ALDH1A2, ALDOC, ALG9, ALKBH7, ALYREF, AMMECR1, ANK1, APOB, APOBEC3B, ARHGAP39, ARL15, ASB3, ASF1A, ASPM,
ATAD3B, ATP5MG, ATP5PF, ATP6V0A1, ATXN7L3B, BAP1, BARD1, BCOR, BLVRB, BMP2K, BOP1, BRAT1, BYSL, CA8, CABIN1, CACNG6, CASZ1, CBFA2T2, CCDC12, CCNY, CCT3, CCT4, CCT8, CD63, CDC45,
CDCA2, CDCA3, CDK1, CDK6, CHML, CHORDC1, CHP1, CKS2, CLIC2, CMBL, CNIH4, COLGALT1, COPS8, COX20, CREB1, CRKL, CSPP1, CTSC, CTU1, CUTA, DAZAP1, DDHD2, DDX10, DDX21, DDX39A,
DDX39B, DDX5, DHX9, DLAT, DNAJA3, DNAJC12, DOHH, DUS3L, DUT, EEF1G, EIF1, EIF1AD, EIF2S3, EIF3B, EIF3D, EIF3F, EIF3I, EIF4EBP1, EIF4EBP2, EIF6, ENDOG, EPC1, ERH, ESYT1, EVI5,
EXOSC3, EXOSC4, FAAP100, FADS1, FBLL1, FBXO11, FCER1G, FSCN1, FUS, GALM, GAMT, GART, GNB1L, GP1BB, GTF2IRD1, GTF3C5, GTPBP3, GTPBP4, GTSF1, H2AC21, HACD3, HAT1, HIGD2A, HIRA, HMBOX1,
HMBS, HNRNPH1, HNRNPLL, HNRNPM, HNRNPU, HSP90AB1, IGF2BP1, ILF3, IMP3, ITGB8, JAGN1, JMJD6, KARS1, KDM6A, KHDRBS1, KHSRP, KNSTRN, LARP6, LATS1, LBR, LDB1, LMTK2, LRRC47, LSM2, LSM3,
LUC7L2, LYPLA2, LYST, MAGEC1, MANSC1, MAPK1, MAPK15, MAPK1IP1L, MAPRE1, MAT2A, MCM6, MGA, MGST2, MID1IP1, MKLN1, MLLT1, MPG, MPZL1, MRPL12, MRPL23, MRPL4, MRPS18B, NAP1L4, NDEL1, NDFIP1,
NOB1, NQO2, NSA2, NSL1, NSUN6, NUDT5, NUP214, NUP43, OAT, OIP5, OPLAH, ORC1, OTUB1, PA2G4, PABPC1, PABPN1, PAICS, PANK1, PARK7, PDCD2, PDCD5, PDF, PEBP1, PEX6, PFAS,
PGLS, PHF12, PHF19, PHF21A, PIN1, PKLR, PLD3, PLXNA2, POLE3, POLI, POLR1C, POLR2M, PPAT, PPIL2, PPM1F, PPP1R14B, PPP1R35, PPT1, PRAME, PRDX3, PRDX4, PRDX6, PRMT5, PRPF38A, PSMA5,
PSMA7, PSMB1, PSMB5, PSMD14, PSMD2, PSMD6, PSMG1, PSMG4, PTBP3, PTGES3, PTPRS, PUS7L, PYCR2, R3HCC1, RAD51C, RAN, RANBP1, RAP1GAP, RAVER1, RBBP4, RBBP7, RBM14, RBMX, RCE1, RDH13,
REST, RGL2, RIOK1, RIOK2, RNF126, RNF2, ROMO1, RPA3, RPL12, RPL13, RPL15, RPL18, RPL19, RPL22, RPL26L1, RPL27A, RPL29, RPL3, RPL30, RPL31, RPL4, RPL6, RPL8, RPS11, RPS13,
RPS14, RPS18, RPS20, RPS23, RPS25, RPS28, RPS3, RPS3A, RPS4X, RPS5, RPS6, RPSA, RUVBL1, RUVBL2, RXRA, SAMSN1, SARS1, SBDS, SCAMP3, SDF2L1, SEC11A, SEC13, SEH1L, SENP6, SERBP1,
SERPINB6, SESN2, SET, SFPQ, SFT2D3, SFXN1, SIK2, SKP2, SLC25A21, SLC35F3, SLC38A9, SLIRP, SMAP2, SMARCE1, SMG5, SNRPB, SNRPC, SNRPD1, SNX14, SNX24, SPTA1, SREBF2, SRM, SRP14, SRRM2,
STARD13, STAT5A, STAT5B, SUGP2, SUPT7L, SYF2, TAF10, TBCA, TBL3, TBX3, TCP1, TFPT, TIMM10, TMEM120B, TMEM41B, TMEM9, TMOD2, TMPO, TNRC18, TNRC6C, TOMM22, TOMM40, TOP3A, TPCN1, TRA2B,
TRAPPC1, TRERF1, TRMT112, TTC21B, TUFM, TWNK, TWSG1, TXNDC17, TXNL1, TYMS, U2AF1, UAP1, UBAC1, UBE2G2, UBE2L3, UBE2S, UBE2V1, UBR3, UFSP2, UROD, USP40, VAPA, VARS1, VMA21, VPS37C,
VPS4A, WDR73, WDR74, WDR77, WDSUB1, XPA, ZBTB2, ZC3HAV1, ZNF207
